Organism: Mus musculus
Source: MSigDB 2026.2.Mm, Mammalian Phenotype Ontology

Members (9):
Batf, Card11, Cd36, Cd79a, Cr2, Icos, Ighg1, Ighg2c, Niban3

Gene set: MP_DECREASED_IGG2C_LEVEL
less than normal immunoglobulin class G2c level
Exact source: MP:0008897
